Organism: Caenorhabditis elegans
Source: WormEnrichr library Coexpression Predicted GO Biological Process 2018
Set type: genes predicted for the term from their co-expression with genes already linked to it

Genes (200):
aat-5, abt-2, abts-3, ace-2, acy-1, acy-2, acy-3, aex-3, amt-3, avr-14, avr-15, B0198.3, bug-1, cab-1, cal-4, camt-1, cat-1, catp-7, cca-1, ccb-1, cccp-1, cdk-14, cdka-1, ceh-18, cha-1,
che-12, cho-1, cka-2, ckk-1, ckr-2, clip-1, cmk-1, cpna-5, cwp-5, daf-37, daf-5, deg-3, dgk-1, dkf-2, dlk-1, dop-1, dop-2, dop-3, dop-5, dyc-1, dyn-1, eat-4, eat-6, egl-10, egl-19,
egl-2, egl-21, egl-23, egl-47, egl-8, exc-7, F10E7.9, F21D12.3, F54C9.7, feh-1, flp-1, flp-9, frm-3, gar-1, gar-2, gbb-1, gbb-2, gcy-12, gcy-28, gcy-8, glc-3, glo-4, glr-1, glr-5, gnrr-4,
gpa-3, gpa-7, gpcp-1, grk-2, hda-4, hecw-1, hif-1, ida-1, inpp-1, jnk-1, jph-1, K09E9.4, kcc-2, kcnl-2, kin-1, kin-2, kin-29, klu-1, klu-2, kvs-1, lad-2, lgc-39, lgc-46, lgc-50, lgc-56,
lgc-58, lin-14, lin-18, lin-2, lron-14, M03C11.1, madd-4, madf-9, marc-5, mca-3, mec-1, mec-18, mec-4, mef-2, mgl-2, mgl-3, mrp-1, nca-2, ncr-1, ncx-4, nep-2, nhx-8, nlg-1, nlp-14, npr-16,
npr-28, npr-3, nsf-1, olrn-1, pde-1, pde-3, pde-4, pde-6, pdfr-1, pept-3, plc-1, ptl-1, qui-1, rab-3, rbf-1, rga-6, rig-6, rimb-1, sad-1, saeg-1, sbt-1, scd-2, sem-4, slo-1, slo-2,
sng-1, snt-1, snt-4, soc-2, sol-1, syd-1, tag-180, tank-1, tax-6, tbc-16, tbc-17, tbc-8, tig-2, tmc-1, tom-1, tpa-1, trk-1, trp-1, trp-2, twk-17, twk-43, tyra-3, ubc-17, unc-10, unc-103,
unc-104, unc-13, unc-14, unc-16, unc-17, unc-18, unc-2, unc-25, unc-31, unc-36, unc-41, unc-43, unc-49, unc-53, unc-58, unc-64, unc-7, unc-73, unc-77, unc-79, unc-80, unc-82, unc-9, Y92H12A.2, zfh-2

Set: inorganic cation transmembrane transport (GO:0098662)
